# cellular metal ion homeostasis

Organism: Mus musculus
Source: miEAA, miRPathDB GO Biological process mature

microRNAs (5):
- mmu-miR-3073a-3p
- mmu-miR-3074-1-3p
- mmu-miR-466b-5p
- mmu-miR-466c-5p
- mmu-miR-466o-5p
